# outflow tract aortic component

Organism: Mus musculus
Source: Alliance of Genome Resources curated wild-type expression
Aspect: anatomical structure

Genes expressed here (16):
- Eps15 (EGFR pathway substrate 15): (TS22, immunohistochemistry) PMID:10906484
- Gask1b (golgi associated kinase 1B): (TS19, RNA in situ) PMID:18956345
- Gata6 (GATA binding protein 6): (TS21, RNA in situ) PMID:8660897
- Hoxa3 (homeobox A3): (TS20, RNA in situ)
- Hoxa4 (homeobox A4): (TS20, RNA in situ)
- Hoxa5 (homeobox A5): (TS20, RNA in situ)
- Hoxa6 (homeobox A6): (TS20, RNA in situ)
- Hoxc6 (homeobox C6): (TS20, RNA in situ)
- Itga7 (integrin alpha 7): (TS21, RNA in situ) PMID:9019241
- Myc (Myc proto-oncogene, bHLH transcription factor): (TS20, RNA in situ) PMID:30642836
- Pdgfra (platelet derived growth factor receptor, alpha polypeptide): (TS22, RNA in situ) PMID:7502236
- Pkhd1 (polycystic kidney and hepatic disease 1): (TS28, RNA in situ) PMID:12191969; (TS22, RNA in situ) PMID:12191969
- Sema3c (sema domain, immunoglobulin domain (Ig), short basic domain, secreted, (semaphorin) 3C): (TS19, RNA in situ) PMID:11688557
- Sfrp2 (secreted frizzled-related protein 2): (TS20, RNA in situ) PMID:9853965
- Stab1 (stabilin 1): (TS22, RNA in situ) PMID:15907457
- Tbx20 (T-box 20): (TS22, RNA in situ) PMID:10940636

Identifier: EMAPA:17329
Parent terms: part of outflow tract
